Organism: Homo sapiens
Source: Orphanet rare diseases and associated genes

Associated genes (1):
- CTNS (cystinosin, lysosomal cystine transporter): disease-causing germline mutation(s), PMID:20301574

Disease: Juvenile nephropathic cystinosis
A subtype of cystinosis characterized by an accumulation of cystine in different organs and tissues, particularly in the kidneys and eyes, and that clinically manifests between childhood and adolescence with a slowly progressive proximal tubulopathy and/or proteinuria, and photophobia. Extra-renal manifestations (e.g. hypothyroidism, insulin-dependent diabetes, hepatosplenomegaly, muscular and cerebral involvement) are less severe than in the infantile form of the disease.
Identifier: ORPHA:411634
Parent terms: is a Cystinosis; is a Nephropathy secondary to a storage or other metabolic disease; is a Rare disorder potentially indicated for kidney transplant
